Organism: Mus musculus
Source: Mouse Genome Informatics, Mammalian Phenotype annotations of single-gene genotypes

Genes whose perturbation gives this phenotype (5):
- Cdk13 (cyclin dependent kinase 13): Cdk13<tm1a(EUCOMM)Hmgu>/Cdk13<tm1a(EUCOMM)Hmgu> PMID:31440507
- Eda (ectodysplasin-A): Eda<Ta>/Eda<Ta> PMID:27590203; Eda<Ta>/Y PMID:27590203
- Fgf10 (fibroblast growth factor 10): Fgf10<tm1Wss>/Fgf10<tm1Wss> PMID:27590203; Fgf10<tm1Wss>/Fgf10<+> PMID:27590203
- Fgfr2 (fibroblast growth factor receptor 2): Fgfr2<tm1.1Dsn>/Fgfr2<tm1.1Dsn> PMID:27590203
- Tfcp2l1 (transcription factor CP2-like 1): Tfcp2l1<Gt(pLSABetageo)1Sjt>/Tfcp2l1<Gt(pLSABetageo)1Sjt> PMID:17079272

Further genes annotated to more specific terms (2):
- Gnptab (N-acetylglucosamine-1-phosphate transferase, alpha and beta subunits)
- Sec23b (SEC23 homolog B, COPII coat complex component)

Phenotype: abnormal nasal gland morphology
any structural anomaly of any of the seromucous glands found in the respiratory region of the nasal mucous membrane, including anterior serous glands, seromucous glands, and Bowman glands
Identifier: MP:0013580
Synonyms: abnormal gland of nasal mucosa morphology; abnormal glandula nasalis morphology; abnormal glandulae nasales morphology
Parent terms: is a abnormal nasal mucosa morphology; is a abnormal exocrine gland morphology
Child terms with annotated genes: nasal gland degeneration (1); abnormal lateral nasal gland morphology (4)
